WAY-353847
Homo sapiens, Probes & Drugs

Targets (5):
- ESR2 (estrogen receptor 2): biochemical pActivity 5.58
- FTL (ferritin light chain): biochemical pActivity 4.3
- ALDH1A1 (aldehyde dehydrogenase 1 family member A1): biochemical pActivity 4.6
- ESR1 (estrogen receptor 1): biochemical pActivity 5.3
- MAPT (microtubule associated protein tau): biochemical pActivity 4.95
